# TEX41

Organism: Homo sapiens
Source: miEAA, NPInter precursor

microRNAs (2):
- hsa-mir-6838
- hsa-mir-98
